decreased protein localization to prospore membrane during meiosis II
Schizosaccharomyces pombe, PomBase single-locus phenotype annotations

A cell phenotype in which the localization of a protein to the prospore membrane is decreased during the second meiotic nuclear division.

Identifier: FYPO:0004443
Synonyms: decreased protein localisation to prospore membrane during meiosis II; decreased protein localization to forespore membrane during meiosis II; decreased protein localization to prospore membrane during second meiotic nuclear division; reduced protein localization to prospore membrane during meiosis II
Parent terms: is a abnormal protein localization during meiosis; is a decreased protein localization to prospore membrane

Genes whose perturbation gives this phenotype (2):
- end4 (clathrin adaptor End4): end4delta (deletion, microscopy) PMID:21832151
- spo15 (mitotic and meiotic spindle pole body protein, gamma tubulin complex linker-related Spo15): spo15delta (deletion, microscopy) PMID:18411246
